chromocenter
Xenopus laevis, Gene Ontology annotations

A region in which centric, heterochromatic portions from more than one chromosomes form a compact structure.

Identifier: GO:0010369
Parent terms: is a intracellular membraneless organelle
Aspect: cellular component
Evidence codes: ISS sequence or structural similarity

Genes annotated directly (2):
- fmr1.S (fragile X messenger ribonucleoprotein 1 S homeolog): located in, ISS
- fmr1.L (fragile X messenger ribonucleoprotein 1 L homeolog): located in, ISS
